Argininosuccinic aciduria
Homo sapiens, Orphanet rare diseases and associated genes

A rare, genetic disorder of urea cycle metabolism typically characterized by either a severe, neonatal-onset form that manifests with hyperammonemia accompanied with vomiting, hypothermia, lethargy and poor feeding in the first few days of life, or late-onset forms that manifest with stress- or infection-induced episodic hyperammonemia or, in some, behavioral abnormalities and/or learning disabilities, or chronic liver disease. Patients often manifest liver dysfunction.

Identifier: ORPHA:23
Parent terms: is a Disorder of urea cycle metabolism and ammonia detoxification; is a Rare syndromic intellectual disability without multiple congenital anomalies/dysmorphic syndrome

Associated genes (1):
- ASL (argininosuccinate lyase): disease-causing germline mutation(s) (loss of function), PMID:12384776 PMID:21290785
